# post-transcriptional regulation of gene expression

Organism: Drosophila melanogaster
Source: Gene Ontology annotations
Aspect: biological process
Further genes annotated only to more specific terms: 371
Evidence codes: IBA biological aspect of ancestor; IDA direct assay; IEA electronic annotation; IMP mutant phenotype

Any process that modulates the frequency, rate or extent of gene expression after the production of an RNA transcript.

Genes annotated directly (8):
- Adar (Adenosine deaminase acting on RNA): involved in, IMP (has input mir-let7; has input mir-100; has input mir-125) PMID:24561617
- ato (atonal): involved in, IMP PMID:29687780
- Fmr1 (Fragile X messenger ribonucleoprotein 1): involved in, IMP PMID:29212015
- hoip (hoi-polloi): involved in, IMP PMID:23942517
- lin-28 (lin-28): involved in, IMP PMID:29212015
- mei-P26 (meiotic P26): involved in, IDA PMID:35512835
- nsr (novel spermatogenesis regulator): involved in, IMP PMID:21203494
- pum (pumilio): involved in, IBA; IEA

Genes annotated directly: involved in, IBA (6):
shep, CG7544, Sxl, CG4612, ssx, pAbp

Identifier: GO:0010608
Synonyms: posttranscriptional regulation of gene expression
Parent terms: is a regulation of gene expression
Child terms with annotated genes: regulation of translation (179); post-transcriptional gene silencing (192); regulation of RNA stability (104)
